Transcription factor: SRF (serum response factor)
Organism: Homo sapiens
Source: ChEA3, ReMap ChIP-seq library
Content: genes near the strongest ChIP-seq peaks of the factor, merged over experiments

Putative targets (1454):
JUNB, MIR5684, CIRBP, IER2, STX10, MIDN, PRDX2, CIRBP-AS1, ACTB, ATP5F1D, FIBP, CCDC85B, ERCC1, PPM1N, FOSB, MIR4530, RTN2, FLNA, PLEKHG2, RNASEH2A, ZFP36, FOSL1, CTSW, CBARP, EMD,
FAM174C, VASP, FBXL18, EFEMP2, PFN1, ENO3, CBX8, RNU7-1, PTPN6, SPAG7, LINC01977, C12orf57, RN7SL2, MIR6864, CFL1, MIR6865, EGR1, PRR14, MT-TG, MT-ND3, MT-CO3, MT-ATP6, MT-ATP8, MT-TR, MT-TK,
MT-ND4L, MT-CO2, MT-TD, MT-TS1, MT-ND4, NR2F6, MT-CO1, MT-TY, MT-TC, MT-TN, MT-TA, MT-TW, FBRS, ESYT1, MT-TH, MT-ND2, MT-TS2, MT-TM, MT-TQ, ZC3H10, MT-TL2, MT-TI, MT-ND5, MALAT1, RPL10,
MT-ND1, MT-TL1, MRPL24, WDR74, RNU2-2, MT-RNR2, MT-TV, RPL41, MT-ND6, MT-TE, MT-CYB, CTDSP1, PRCC, MT-RNR1, MT-TF, STX5, MT-TT, MUS81, MT-TP, MIR6088, MIR26B, BCL2L12, IRF3, SLC25A11, EGR3,
RNF167, GABARAP, PHF23, TM7SF2, RN7SL3, ISG20L2, H2AC11, H2BC11, METTL25B, C11orf68, ZNHIT2, DRAP1, H4C9, ACTN4, NEMF, MYL6B, MZF1-AS1, UBE2M, ELP5, DVL2, CCDC106, CTDNEP1, FOS, H3C4, CHMP2A,
H2AC7, H2BC7, H4C2, ZNF581, ZNF580, RNU6-118P, KAT5, RNU5E-4P, MIR200CHG, H3C2, SCAF1, MRPL49, MIR200C, UBC, H4C4, RNU5E-1, CCDC9, H2AC4, LSM2, PDLIM7, FAU, H4C5, MIR141, SNORA70, H2BC12,
MIR5188, SERTAD1, H2AC12, SNORD22, U2AF2, MIR3143, NDOR1, TMEM203, RRAS, SNORD30, MYL6, MED29, HSPA1L, NXF1, HSPA1A, PAF1, ARID3A, WDR24, SERTAD3, TPRN, RNF208, MDC1, CBX4, MIR6807, TBL3,
MZF1, SNORD28, JMJD8, H2BC8, TUBB, H2AC8, H4C1, SNORD27, BABAM1, OCEL1, CYSRT1, MIR21, SNORD26, LINC01220, TPM4, SNORD25, RNU5A-1, RPS16, SNHG1, RNF151, H2BC5, SLC3A2, MIR324, SUPT5H, PRMT1,
SNORA78, SNHG9, RPS2, H3C1, EFNA2, H2BC6, H1-4, SCARNA12, CAMTA2, NACC1, PARP16, RNF224, VIL1, STUB1, TRIM28, PLCB3, DHPS, PPP1R13L, POLR1G, RN7SL525P, LINC01855, ACTG1, HSPA1B, PPP1R14B, MIR3193,
WDR18, RNU6-450P, ID1, TRMT1, DLG4, FBXL16, MIR4736, GPR137, SNORA64, KIAA2013, RNASEH2C, RNU5B-1, H2BC3, AGRN, ZNF784, GP1BA, HNRNPL, SNORA10, SEPTIN1, ZNF48, SLC34A3, ERF, ADO, H3C3, VARS1,
MOGS, ZBTB7B, CIC, H1-1, MDC1-AS1, PER1, JMJD6, METTL23, PHB2, RHBDL1, EMG1, BCL9L, UPK2, FKBP2, ZBTB45, CATSPERH, ACADVL, VPS51, MRPL53, H3C6, PURB, PLOD1, MYL11, HEXIM1, PA2G4,
TLCD1, METRN, SNHG32, CLDN7, ATF4, FBXW9, NOXO1, GFER, PPP1R18, SUPT4H1, TBC1D10B, NEK8, WBP1, MIR4657, FBXL19, FBXL19-AS1, SNORD48, NRM, IER5, MIR142, CDC25C, VAMP2, NDUFB10, TUT1, MIR6514,
MFSD11, EML3, ROM1, ADAT3, SCAMP4, ATN1, SNORD118, MIR636, MIR4638, MTA2, TRIM41, TMEM223, ZNF628, MRPL55, SRSF2, TEDC1, SNORD4B, TRAF4, MIR4505, SNORD42A, ANTKMT, TBC1D17, RNU6-416P, KISS1R, TMEM179B,
PSME1, FSCN2, INO80B-WBP1, C1orf35, MIR6748, INO80B, GSK3A, ECH1, B3GAT3, IER5L, TMEM167B, MIR6883, WDR83OS, LENEP, TMEM107, SNORD52, SNORD4A, FITM1, RPL3L, SRF, MIR6751, BBC3, LTBR, CRIP1, TTC31,
SNORD95, CCDC142, TMEM231, ZSWIM6, PNKP, SNORD96A, HDGF, AKT1S1, TUBB4B, DBP, RHOT2, EMC9, RN7SL688P, TSPOAP1, PPP4C, NRL, DOK3, LRRC14, TSEN54, RECQL4, POLD1, OST4, RPS19BP1, DCAF11, CASKIN2,
ZNF689, SSNA1, MIR4492, ZFPL1, ANAPC2, ALDOA, ZNF837, RN7SL499P, KYAT1, CDCA5, LRRC8A, MIR7703, DBN1, PTOV1-AS2, HNRNPF, SNORD42B, RAB8A, RPS6KB2-AS1, ZNF771, EEF2K, RNU5D-1, SNORD3J, H1-2, FAM53C, RACK1,
KDM3B, PTPRCAP, MCL1, RNF31, GATAD2A, ZNF865, CLDN6, RPS5, PSD, MIR5088, FBXL15, FMC1-LUC7L2, PSME2, MIR4754, SIX5, SYNGR3, SCNN1A, CNN2, HEXIM2, LINC01431, VEGFB, LUC7L2, FLOT1, RPS6KB2, THOC6,
IER3-AS1, TNFRSF12A, RPL23A, HCFC1R1, SNORA24B, LAMA5, RNU6-2, LLGL2, PLA2G15, BEST2, TMEM259, ABHD17A, CLDN9, EMILIN1, EHBP1L1, SCARNA2, PCBP1, FIZ1, PTMS, FAM89B, CLCN6, PRX, ADAMTSL4-AS1, ISG15, WDR83,
DM1-AS, MAN2B1, GRIN3B, PCBP1-AS1, SLC11A1, FMC1, MIR1470, TPGS1, HIPK1, BAD, ZNF524, GABARAPL2, SLC2A4, FLAD1, HIPK1-AS1, BHLHE40-AS1, H1-3, WIZ, IER3, TNNI3, ZNRD2, ZNRD2-DT, MIR4749, MTHFR, RAB34,
HSP90AB1, GANAB, INTS5, BHLHE40, SNORD83B, KIF2C, MAP3K11, GZF1, LINC01730, TRMT44, RN7SL309P, MGRN1, ORAI3, GEMIN7, MARK4, HES4, PCNX3, MIR3190, MLF2, R3HDM4, BORCS6, CCNL2, SLC27A5, BATF2, UBALD1,
ISOC2, ZNF460-AS1, RPL18, CORO1B, RN7SL600P, NXT1, SPHK2, HAGHL, CCDC78, MIR4647, ZNF460, LRRC24, CCDC107, SNORD83A, CNN1, TSPOAP1-AS1, ZNF205, CPSF1, ESRP2, TFPT, SLC33A2, ECSIT, PRPF31, TAF13, SYT5,
DNAJC4, HPCAL1, NAT14, MNT, ACOX3, MXRA7, PTOV1-AS1, ZNF296, FAM174B, PPP1R37, ZNF547, TRAPPC2B, DNAAF3, GEMIN7-AS1, MIR3620, CIMIP2A, ITGB1-DT, VMA12, RNU6-927P, POLDIP2, LDLR, SLC39A4, ARID1A, TNNT1, DDX41,
MIR4258, DMPK, RN7SL693P, E4F1, RN7SL473P, DAPK3, KLF16, PTOV1, CKS1B, SHC1, C11orf98, CSKMT, RNU5F-1, SLC38A2, SNORA57, SLC35B2, AURKB, RNF225, USE1, CDC25B, MIR23A, MIR27A, CSNK1G2, CENPB, NFKB2,
MIR24-2, TXN2, SNORD41, NBEAL2, PLEC, DALRD3, BCL10, AKAP8L, AGBL5-IT1, VPS28, MIR4738, SYVN1, MIR4723, RNA5SP473, UNK, CRIP2, NAPSA, JUND, ZNF497, MIR3188, MYL12A, MIR191, CUL9, RN7SL657P, AP5S1,
ARF6, NDUFAF3, CD68, UTP11, C8orf82, PLCD3, PIDD1, RPLP2, SCYL1, SNORA67, MIR589, MIR425, ZBTB35, BAG6, SNORD10, MYH9, FHL3, APOM, RN7SL22P, SNORA48, SAE1, KHK, TPM2, TPM1, ZC3H4,
BIN3, RNU6-384P, EIF4A1, KCNK7, WDR46, MIR6873, PFDN6, MIR6834, CREB3, MRPL20, AP2B1, PEX12, TLN1, NAA80, SETD1A, RN7SL619P, HYAL3, SNORD43, TERC, C6orf47-AS1, MIR22HG, ZNF304, TBX6, H3-3B, MPDU1,
WDR81, DDAH1, TAF6L, SARM1, ACBD4, CA9, TPM1-AS, AP4B1, CHMP4A, TRPT1, TLCD3B, MIR6853, DCLRE1B, RNU6-539P, IFRD2, RNU6-1337P, DRC10, C6orf47, TPCN1, IPO4, MAF1, YBX2, B3GALT4, KCNK4, H4C6,
SEBOX, PCYT1A, GREP1, INAFM1, SNORA52, DHX16, NUDT22, RPS21, CA11, IRF2BP2, EHD1, UQCC3, CCN1, PRR7-AS1, STPG3, TSSK4, ANXA2R, CCDC12, PPP1CA, PPT2-EGFL8, SSC5D, H2AC6, SNORD7, TM9SF1, RGL2,
LINC02560, MIR6773, PGP, RN7SL353P, H2BC4, TSHZ1, ARHGEF39, CAPN10-DT, PTGR3, CAPN10, BCKDK, KLF6, LRP10, MIR4750, PPT2, CSNK2B, CABP4, DMWD, EEF1G, IGFLR1, H2AC20, BOLA1, ABHD16B, H2AC21, PSENEN,
HRC, GPR152, H2BC21, VCL, PPFIA3, MIR6849, EIF5A, MDP1, U2AF1L4, PRRT1, BCL2L2-PABPN1, TAFAZZIN, LAG3, MIR1234, C19orf73, RPL3, GPT, ZC3H3, CCDC124, FEM1A, PRR7, GPANK1, RNA5SP383, ANKLE1, DUSP1,
GLB1L, STK16, ZNF584, TPD52L2, OVCA2, RN7SL833P, MAZ, EGFL8, LBHD1, TRIM47, RN7SKP175, RPL23, RNASEH1-DT, BRICD5, SACK1E, RNASEH1, PPP1R3E, KMT2B, RNU4-2, CYC1, DPH1, MIR22, MIF4GD, REM2, SNHG30,
MIR3175, VKORC1, AURKAIP1, IRF2BPL, PPP1R12C, RNU6-510P, RNU4-1, NPAS4, ACTRT3, SNORA21, STPG3-AS1, CUTA, RBM42, BORCS8, STK40, MIR6721, TRIM52, RFXANK, BORCS8-MEF2B, ZNF789, ZSCAN10, ZNF668, ZNF646, TRIM52-AS1, EPN1,
SF3A3, ZNF213, ING1, MANSC1, CARS2, ANKRD40, KCNN1, INCA1, CUEDC2, DNASE1L1, CD248, IRF9, VWA7, LINC00324, SPEF1, SLC25A22, MYL12B, TMEM250, ZBTB5, PANO1, USHBP1, SNORA21B, SKIC2, NELFE, NES,
TMEM134, TMEM183A, LIN37, LSM10, KIF1C, NDUFV1, SMAD3, NDUFV1-DT, AGPAT1, CS, BCAN, CARD19, RNF5, ARPC4, PHF1, NELFB, CAP1, KCNH2, CTNNBIP1, KAT8, ATP5MF, ATP5MF-PTCD1, WBP2, PTCD1, TADA3,
ABCB6, NFKBIE, ARPC4-TTLL3, GRB2, DNASE1L2, VPS52, WDR97, KRTCAP2, SETD5, RPS18, MIR3678, SYNGAP1, TRIM46, ACTR3, LTBP3, YWHAZ, TRIM7, RN7SL391P, MIR192, IMPDH2, PRSS53, PRRT2, GPS2, TRPM4, MYNN,
SIT1, RPL7A, MED22, PRR3, CPLANE2, HOMEZ, UBXN1, GNL1, LBX2-AS1, MIR194-2, PIM3, CDK5, TSSC4, SELENOH, MIR7975, SHARPIN, MAP3K14, MIR4690, THUMPD3-AS1, ZNF787, NR2C2AP, SNORD24, REC8, ACIN1, MIR92B,
CATSPERZ, SENP3-EIF4A1, MUC1, SNORD37, SNORD36B, CHST5, C14orf119, RNY4P36, CHD2, SNORD36A, ZSCAN16-AS1, VTN, SLC4A2, SNORD36C, NUAK2, SIPA1, AGBL5-AS1, TUBA4B, MIR6833, ENO2, PRM1, BCL2L2, LBX2, MIR6893, ABCA7,
RPL24, ID3, LY6G5B, WDR13, AP3D1, DOT1L, MIR1236, HM13-AS1, TMEM230, ZKSCAN8, VTRNA1-1, LOH12CR2, ZNF384, BORCS5, VGF, SENP3, GPAA1, PTGES3L-AARSD1, RUNDC1, PTGES3L, TNRC18, MLST8, ZNF446, WHR1, PYGO2,
MIR6821, FOXN3-AS1, STMN3, RTEL1, ZNF747, PRRT3, DXO, MTX1, SURF2, MIR99B, MIRLET7E, LAMA5-AS1, GUK1, IQCN, SURF1, BTBD18, CTNND1, PRM2, ZBTB26, ST3GAL2, THBS3, NANOS3, ZNF213-AS1, ZNF487, MIR125A,
PAGR1, SPACA6, ZSWIM4, ZNF653, GTF3C2, ANKZF1, SPACA6-AS1, ATG9A, TLCD2, YPEL3, SNRPA1, ARL2, ARL2-SNX15, RN7SL685P, MIR6847, PROCA1, TLE3, LINC01629, RTEL1-TNFRSF6B, KIF22, EEF2, PPAN, RNU6-938P, AGER, CARNS1,
PPAN-P2RY11, SLC7A6, GRN, H2AX, RNU4-27P, HAUS5, MIR939, EXOSC4, LIN7B, SNORD105, PNPLA2, RTN4RL1, REV3L, TRAF3IP2-AS1, PRM3, MIEF1, PPP1R11, SLC25A19, ESRRA, MIR4734, MRPL4, METTL1, MIR194-2HG, LENG8-AS1, LENG9,
CBX2, TMEM184A, EEF1AKMT3, TFAP4, TSEN34, MBOAT7, CRABP2, DNAJB2, RPL8, LENG8, SPMAP1, TONSL-AS1, TUBA4A, NDUFA3, PCNA, OSCAR, ZFP36L1, ZNF768, CDS2, PKMYT1, SNORD105B, MIR6850, MIR132, MADD, MIR4653,
DFFA, ELAPOR1, POLR2G, SNORA80C, LINC00449, TNFRSF1A, RTKN, LINC01311, PRRT3-AS1, HSPB1, HYAL1, MIR212, MIR637, C2CD2L, LINC01232, PEX14, ZBTB11, MAFK, NFKBIL1, KANSL1-AS1, RNU6-23P, LMNB2, CFAP276, ZMAT2, COPS6,
WDR90, TRIP10, GPR108, ATP6V1G2-DDX39B, TM9SF2, RN7SL66P, YIF1A, MIR6747, P2RY11, ATP6V1G2, A1BG, POLR1HASP, SOX15, LINC01775, TNP2, RRP1, MIR146B, AVL9, GGA3, RHOF, ADM5, LSM5, PBX2, RAB11FIP1, TOB2,
MSRB1, MYEOV, ZNF3, VTRNA1-2, FBXO46, CSRP1, LINC02288, TMEM151A, MIR6791, CUL7, MADCAM1, LASP1, LSMEM2, PSMG3-AS1, CYP27B1, ZNF517, EIF2B4, SNX17, ABALON, ARHGEF19, ZBTB11-AS1, PPIA, RNU2-62P, MEIOSIN, ZNF436-AS1,
SOS1, BICDL2, TMEM151B, LINC01089, MRPS7, RPS7, C20orf181, CALM1, PKNOX1, CD2BP2, IRF2BP1, SECISBP2, MIR25, CAPN2, MIR93, SETD1B, TBC1D14, ZNF436, MIR106B, MUL1, MLLT6, MTCH1, RN7SL850P, B4GALT1-AS1, AP2S1,
ATG101, EXD3, SPRED2, RN7SL713P, NOXA1, ZNF140, GSC2, MIR658, PDE4A, ANGPTL6, COLGALT1, ZNF444, ICAM1, CD72, SURF6, B4GALT1, RNU6-752P, ATXN7L3, AP4M1, AP1S1, MCM7, MIR143, NQO2, LINC01011, FASTK,
MIR6737, MIR6872, ACP2, CRTC2, DCST2, DCST1, CREB3L4, RENBP, CCNB1IP1, RPPH1, SEMA4B, FNDC10, MIR3153, PARP2, ZMYND8, PSMG3, TUFT1, ZSCAN16, SMARCD2, NCAN, ILK, SNHG5, PLK3, TAF10, CDC37,
CKS2, DUSP3, MIR145, SLC39A1, ZNFX1, RRP8, MVP, GPSM3, PCGF1, ZFAS1, UBE2T, ATXN1L, IST1, ESS2, RIC1, GALK1, SLC2A1-DT, LY6G5C, DDX39B, CNTD1, NR4A2, SLC2A1, CEND1, UBB, COA3,
HARS1, SNORD50B, DDX39B-AS1, MRPL2, SLC25A39, BCL2L1, TRPV2, SNORD12C, GSDMD, NR1H3, HAPSTR1, RPS8, SOCS1, HARS2, ABI3, PHF5A, RANBP6, ACO2, DNAJC2, GADD45G, CMTR1, MIR6832, TRIAP1, GATC, MIR6852,
SNORD55, GNGT2, TNFAIP1, MIR6879, SEPTIN9, VPS9D1, LRRN4CL, CFAP97D1, FCSK, ABHD16A, ZNF276, MIR190B, IFT20, OMA1, ASIC3, MHENCR, TNFSF13, GPX4, DAB1, RNF207, ARC, RN7SL346P, RN7SL470P, MAGIX, GSTP1,
EDC4, DCAF5, RAB2B, TOX4, SNX32, CDC42BPG, H4C7, DIPK2A, GMEB2, DYNLT4, DUSP6, RNH1, NOS3, SNORD46, LINC01971, MIR4646, COPS7A, TMUB1, PPP1R12B, TAPBP, POLR2E, POLR1H, MIR659, MIR4489, RPS9,
INTS13, RN7SL546P, SSU72, HIC1, FGFR1OP2, PSMC2, SNORD12B, DUS1L, SPATA2L, RNU1-108P, A1BG-AS1, NEAT1, ATXN1, POLR1E, NIBAN3, TPM3, SIRT4, ZNF34, HMBS, TSFM, TACSTD2, JUN, LZIC, RPL22, NMNAT1,
SNORD12, SNORD84, NACC2, RBM39, EIF3G, PEF1, BTBD19, RCOR1, MIR1181, VPS9D1-AS1, MYC, IMMT, EIF3L, ADM, GPRC5A, MIR6787, BECN1, LY6G6F, JUN-DT, KLHDC4, RPL27, COX19, BACC1, MRPS23, RNA5SP443,
STRN3, ANKMY1, ANKRD54, HYAL2, SNORD38A, CSTB, BRD10, NFYA, SAMD10, MIR4665, NAA10, CASKIN1, AGAP3, SELENOS, RABGAP1, ARHGAP4, TCF7, TENT5B, ZNF548, CLIC1, LRRC3C, SLC16A3, RIN1, NR4A3, WDR1,
FKBPL, ISY1, SDF2L1, PRDX1, SEMA3B, MSH5, PSME3, PFAS, MSH5-SAPCD1, NUTF2, PRPF6, TMEM44-AS1, RALY, LUC7L3, CTC1, SEMA3B-AS1, DEPP1, CENPT, ISY1-RAB43, DUSP5, PHF13, MIR6781, RNASEK-C17orf49, CASC11, TNIK,
SUN2, HES7, DNAL4, DDAH2, LIN54, PABPN1, CIAO3, MIR4727, MIR6782, RNA5SP155, MRPL35, PBXIP1, MIR6785, SLC25A1, SRRD, ZNF579, HPS4, KPTN, NAPA-AS1, RNASEK, CWC25, RALY-AS1, GBA2, ALOX12-AS1, CRELD1,
PEDS1-UBE2V1, CD79A, RGP1, PEDS1, ZBTB6, FRAT2, GPR20, C19orf53, TUSC2, ZSCAN22, ZNF324, MIB2, JTB, UPF2, AMPD3, CTF1, ZNF7, EIF6, AP4S1, NEDD8-MDP1, AGBL5, GMPR2, CCDC116, RN7SL356P, NEDD8,
CHMP4B, RIMOC1, ZBED11, SAPCD1-AS1
